TG(24:1(15Z)/18:1(11Z)/18:2(9Z,12Z))
Homo sapiens, Harmonizome dataset HMDB Metabolites of Enzymes

Link: http://www.hmdb.ca/metabolites/HMDB52062
Set type: metabolite
Association: protein-metabolite associations by manual literature curation
Measurement: association by literature curation

Genes (34):
- LIPF (lipase F, gastric type)
- LIPA (lipase A, lysosomal acid type)
- PNPLA3 (patatin like domain 3, 1-acylglycerol-3-phosphate O-acyltransferase)
- MOGAT3 (monoacylglycerol O-acyltransferase 3)
- CES1 (carboxylesterase 1)
- CEL (carboxyl ester lipase)
- PNPLA4 (patatin like domain 4, phospholipase and triacylglycerol lipase)
- CD36 (CD36 molecule (CD36 blood group))
- APOB (apolipoprotein B)
- CPT2 (carnitine palmitoyltransferase 2)
- APOE (apolipoprotein E)
- MOGAT2 (monoacylglycerol O-acyltransferase 2)
- MTTP (microsomal triglyceride transfer protein)
- PNLIP (pancreatic lipase)
- DGAT1 (diacylglycerol O-acyltransferase 1)
- LIPG (lipase G, endothelial type)
- MOGAT1 (monoacylglycerol O-acyltransferase 1)
- SLC27A1 (solute carrier family 27 member 1)
- LIPC (lipase C, hepatic type)
- LPL (lipoprotein lipase)
- DGAT2 (diacylglycerol O-acyltransferase 2)
- LIPE (lipase E, hormone sensitive type)
- CETP (cholesteryl ester transfer protein)
- PNLIPRP2 (pancreatic lipase related protein 2 (gene/pseudogene))
- CPT1B (carnitine palmitoyltransferase 1B)
- P4HB (prolyl 4-hydroxylase subunit beta)
- APOA4 (apolipoprotein A4)
- MGLL (monoglyceride lipase)
- CPT1A (carnitine palmitoyltransferase 1A)
- PNLIPRP1 (pancreatic lipase related protein 1)
- APOA5 (apolipoprotein A5)
- PLB1 (phospholipase B1)
- APOC3 (apolipoprotein C3)
- APOA1 (apolipoprotein A1)
